Organism: Homo sapiens
Source: ChEA3 tissue library, lymphatic
Content: genes co-expressed with the factor in samples of this tissue

Co-expressed genes (300):
PILRB, EME2, GLI4, WASH2P, IDUA, YJU2B, PNKP, MAPK8IP3, KIFC2, CAPN15, CDK10, CYBA, BICRA, FBXL6, GTPBP3, QTRT1, FAM229A, NSUN5P1, KYAT1, LRP5L, PRR22, HDAC10, SNRNP70, DRD4, ZFTRAF1,
TRAPPC14, CFAP144P1, APC2, ANAPC2, UCN, RP11-231C14.4, ASPSCR1, ATP13A1, LENG8, SYMPK, CALML6, MED25, CCNL2, CDK5RAP3, NOXA1, TMEM86B, PIGQ, DHX34, FASTK, SH2B1, MTHFSD, AP5Z1, FCSK, TUBGCP6, AKAP8L,
ZBTB48, FHIP2B, NPIPA1, SUGP2, ANKS3, WASH6P, KMT2B, SLC17A9, LRRC14, MOGS, TAF1C, FBRSL1, APBB3, WASH7P, GRAMD4, SHFL, SELENOO, UBALD1, ZNF598, TRAPPC12, STAG3L5P, TNK2, DUS1L, IGSF8, PCED1A,
FBXO46, RP11-5A19.5, ZFYVE27, MAP3K10, TMUB1, FCHO1, CAPS, WFIKKN1, RAB40C, ERLN, PEX6, TELO2, INO80E, MRPS25, CCDC57, BTBD2, ZNF276, DCAF8, HSF4, CARS2, DNHD1, MUM1, PRSS53, MTG1, TMEM175,
RP5-966M1.6, E4F1, DXO, SIRT7, GNPTG, ATG4B, NAGPA, LMF1, NPIPB5, ABHD16B, TRAF2, NPEPL1, TMEM259, MIGA2, RP11-274B21.3, IGFALS, RP11-2C24.9, SLC12A9, WDR90, NPIPA7, ZNF444, KCTD13, GARIN1A, D2HGDH, UNC5CL,
AC145212.2, CLCN7, MROH6, MRNIP, HIP1R, POLL, ENTR1, ABCB8, STX10, ARRDC1, CC2D1A, SPOUT1, MAMDC4, DENND4B, SIN3B, FBXO44, RFNG, SLC12A7, MCRIP2, MKNK2, VPS4A, MATCAP1, POLRMT, ZDHHC8, ZACN,
KB-226F1.4, GAK, MAFK, FLYWCH1, RP11-347C12.12, TMEM198B, ANTKMT, LCAT, SLC38A10, MBD6, AHSA2P, FIZ1, KLHDC4, PABPC1L, MSTO1, WDR91, ZNF672, HEMK1, CAPN14, ARFGAP1, OXER1, ZNF513, DOT1L, ZBTB7B, DNAH1,
ANKRD24, NISCH, CIAO3, CYP2C8, ZNF579, TYK2, PPP6R2, CCDC17, ATAD3B, RHOT2, CYP2C9, BRF1, TYSND1, DDX51, REXO1, PUS1, SLC66A2, FBXL21P, ANKMY1, ZNF692, KAT2A, RP11-704M14.2, RANBP10, ANO8, ZMIZ2,
ACAD10, AMDHD2, MYO18A, RER1, FBXL8, MTND4P20, SPG7, SS18L1, GRB14, MYRF, GIGYF1, DHRS1, SLC35H1, ARHGEF1, ARL14, MYL5, RP11-274B21.4, RP11-400G3.5, ZXDC, PI4KAP2, MIB2, GPT2, INTS1, TBC1D3L, KNDC1,
CIMAP1B, GHRHR, TAFAZZIN, ANKK1, STX1B, VPS9D1, ECHDC2, TMEM184A, NIT1, MTG2, ADAT3, TRIM66, UBAP1L, ZNF862, ZNF787, OGFR, POLM, MAN2C1, HSD17B3, CSNK1D, RECQL5, PITPNM1, SLC35E2B, TBC1D17, RASD1,
BDKRB1, PHRF1, PARP10, CENPT, FPGS, AGER, GCKR, HDAC6, ARHGAP45, CRTC1, H6PD, INTS11, AKT2, SIDT2, MUC13, RP11-290P14.2, RANBP3, SRRM2, AKAP17A, CHKB, UNKL, CACTIN, NSUN5P2, DPP7, ELMO3,
GSDMB, SYVN1, FLAD1, TM4SF4, SH3GLB2, WDR6, CCDC88B, GATD1, WASH5P, B3GAT3, CHST8, FBRS, NADSYN1, STAT6, LMF2, ENGASE, MRI1, MTND4P19, CYBC1, CTD-2108O9.4, HCG4P11, ABCA7, POU5F1P3, SLC6A3, HAGHL

Transcription factor: MZF1 (myeloid zinc finger 1)
